Transcription factor: ZNF718 (zinc finger protein 718)
Species: Homo sapiens
Database: ChEA3 tissue library, ovary
Content: genes co-expressed with the factor in samples of this tissue

Co-expressed genes (300):
DAQB-331I12.15, LL0XNC01-131B10.2, RP11-46A10.6, RPS3AP33, RP11-489M13.1, OPRK1, ZNF492, FAM204BP, RP11-1275J23.3, SLFN12L, RP11-11M20.2, SMIM8, SDHCP2, AC097721.1, SIGLEC16, LL0XNC01-116E7.1, KRT18P61, RP11-603J24.7, RP11-492I2.1, PHOX2B, RP11-159H10.1, TIPE3, RP11-2H8.4, RP11-419C19.3, SETBP1,
TULP1, RP11-477L16.2, HSPD1P6, SOCS5P4, RP11-375N9.2, RPL23AP52, RNF5P1, C16orf90, CTD-2647E9.1, RPL7P42, CTC-260E6.12, PAICSP4, HSFY1, ANP32BP3, RPS12P28, UBE2L5, RP5-916O11.3, ATF4P1, ATF4P2, HMGB4, RP11-325E14.2, PAX1, ATP5MC2P4, RNASE7, P2RY14,
RP11-1396O13.2, RP13-130D24.1, ZMYND12, ALPK1, ADAM5, RP11-117N2.2, ESYT3, NRBF2P5, MYH3, RP11-367E12.4, TMED10P1, GTF2IP1, AC107982.4, RPL18AP16, RP11-178C3.6, PCDH12, NAPEPLD, SP7, CSNK1A1, RP11-142C4.5, LRRC19, CAAP1, VDAC1P2, FXNP2, RP11-428O23.1,
RP11-281O15.2, RP5-1166A24.1, SGF29, ZNF579, TARS3, SMPX, ABCB10P3, THEM5, RP11-38O23.4, PIK3IP1, ZNF428, SNX25P1, VIT, RP11-805F19.4, CFAP107, SPATA46, ZFP90, CABP7, RP11-235P11.1, CTD-2179L22.1, CBX3P9, ZNF415, ZNF585A, ANXA2P2, RP11-49I11.2,
OR1AA1P, AS3MT, RP11-747H12.5, SLC24A2, RP11-81B10.2, HSP90AB7P, OR2D3, DCAF16, PCDHB10, CPNE9, AMER3, RP13-93L13.2, ARHGAP42P4, BRAFP1, ZNF883, HAUS6P3, RP11-552F3.12, SRRM1P3, CTD-2012J19.1, RPL29P33, RNF148, DGCR5, RP11-114H24.4, HPGDS, RPS3P7,
RP11-9E13.4, TPH2, CFLAR, BTK, KLHL38, UHRF2P1, FAM90A22, FAM184A, TRIM45, PPBP, INPP5K, RP11-403F21.4, SYT17, IGHV5-78, MTND1P29, RP11-846F4.6, NMNAT1P5, PTMAP6, RP11-457K10.2, SYT14P1, RP11-420H19.2, RP11-351I21.7, GPR82, RP11-795H16.2, AC005251.3,
CTD-2593A12.4, SERBP1P3, RGR, TRBV5-2, RP3-437C15.1, RP5-1092L12.2, SMIM20, HMGB3P27, MTX2, KRT8P33, ST13P20, RP4-714D9.4, RP11-430L17.1, RPL22P11, PRELID2, OR5AP2, DYNC2LI1, SENP2, TRMT11, C22orf46P, SDCBPP1, RP11-334E6.2, TRBVA, HNRNPRP1, BCO2,
RPL6P25, CPQ, FAM86EP, FAM90A20, NANOGP1, RP11-69M1.4, RP11-271C24.3, IGHV3-42, RP11-535M15.2, RP11-29H23.5, RP11-185N2.1, AC006427.2, ST13P3, GAB2, CFAP70, PACRGL, EP400P1, AC006116.22, CTD-2013N17.1, TSLIG3C, PTGR2, RPL19P18, PCDHGB6, RP11-687F6.4, LA16C-60G3.8,
LCLAT1, RDH8, RP11-12A20.10, OR1J1, SH3GL1P2, ZNF121, NAT8, RP11-166B2.1, SPIB, ACMSD, CTD-2501B8.1, DPPA2P4, RPS3AP35, SETP9, HSPE1P10, NEUROD1, RASGRP3, CTLA4, ZFP37, SLC2A3P4, PRRG4, ACTL6B, MTND5P28, CTAGE9, ZRSR2P1,
RPS6P2, FAM135B, GOLPH3L, TFDP2, CHGB, AC005822.1, OR7E94P, HSPD1P9, AP3S2, RP11-510I6.2, CTD-2207O23.12, PABPC1P11, RP11-266K4.1, RORB, SIN3A, MTND6P4, NFKBID, RPL5P14, ZNF736, PRND, ALG1L6P, FMO8P, GFAP, OR51R1P, RAB42,
STMN4, POMZP3, SPDYA, SPPL2B, AP002962.1, PLEKHA3, RP11-460G11.2, SLC25A48, GPR63, PLAA, TEN1-CDK3, LTV1P1, RSL24D1P1, PAXIP1, OLIG1, WI2-89927D4.1, BANF2, ATL1, ARL10, RNPC3, ADGRD2, OFD1, ITGA10, LRRN4CL, LURAP1,
LARP7, BMI1, FSTL4, LYPD5, RP11-438J1.1, HIF3A, CFL1P2, FRG2C, PCNX2, PCDH11Y, SPATA6L, DRC3, NADK2, RP11-357G3.2, SP1, AC073264.10, ALG14, TMEM106A, BCAP31P1, KIF9, AP000687.1, POGLUT2P1, ADGRF3, THEMIS, PRR19
